Organism: Homo sapiens
Source: GenCC gene-disease validity submissions

Genes (1):
- PRDM13 (PR/SET domain 13): limited (autosomal recessive, Ambry Genetics); strong (autosomal recessive, PanelApp Australia) PMID:30710461 PMID:34730112; supportive (autosomal recessive, Orphanet) PMID:35390279

Disease: pontocerebellar hypoplasia, IIA 17
Identifier: MONDO:0030890
